microRNA set: Synaptic vesicle cycle
Species: Rattus norvegicus
Database: miEAA, KEGG mature

microRNAs (12):
- rno-miR-128-3p
- rno-miR-140-3p
- rno-miR-146a-5p
- rno-miR-181a-5p
- rno-miR-24-3p
- rno-miR-298-5p
- rno-miR-29a-3p
- rno-miR-29b-3p
- rno-miR-29c-3p
- rno-miR-327
- rno-miR-497-5p
- rno-miR-7a-5p
